Transcription factor: ATF6B (activating transcription factor 6 beta)
Species: Homo sapiens
Database: ChEA3 tissue library, osteoblast
Content: genes co-expressed with the factor in samples of this tissue

Co-expressed genes (300):
CLIP3, RP11-274B21.2, MBD6, AGAP6, SDF4, MAN2B2, ZDHHC8, VPS9D1, NUCB1, RP11-231C14.4, SGSH, SELENON, NCSTN, MAST3, SMPD1, LRFN3, SH2B1, NPIPA7, HOOK2, GTF2IP20, CLK2, IDUA, AJM1, ECHDC2, AGAP5,
BICRA, AKAP17A, GLI4, MST1P2, SPPL2B, ACIN1, SLC26A10P, ARHGEF34P, STX16, NPIPB3, PIP5K1C, AP1G2, HSBP1L1, SLC9A1, CALCOCO1, RP4-669L17.8, LPAR2, TEPSIN, TRIM66, YIPF3, LENG8, TEN1-CDK3, FHIP2B, NPDC1, SYVN1,
RP11-274B21.3, CTD-2021A8.3, HDAC10, RHBDF1, TNK2, TMEM175, SYNGAP1, GABBR1, TMEM198, PHF21A, AKT1S1, RP11-206L10.2, GRIPAP1, CRTC1, NSUN5P1, DVL3, TUBG2, ARSA, CTF1, RCN1P2, LLNLF-176F2.1, GTF2IP13, RP4-583P15.15, SNRNP70, USP20,
SIRT3, SLC38A10, TMEM259, DTX3, GSDMB, PLXNA3, CTD-2021A8.2, CTSA, IQSEC2, MAPK8IP3, ZNF862, TMEM8B, ZNF692, D2HGDH, TM9SF4, CERCAM, MNT, STARD5, SAMD4B, MT-ND4, TPP1, FRG1BP, MINK1, U2AF1L4, AP000347.4,
PNPLA2, GRINA, CITED2, SIN3B, WDTC1, PODNL1, TBC1D3L, RTL8C, FBRS, CTSZ, PLXNB2, GSTK1, KIFC2, DYRK1B, KCTD13, CHPF, CLASRP, PRICKLE4, SLC29A3, LRP10, POFUT2, ZNF767P, ZNF865, BTBD19, FADS3,
SAFB2, FAM193B, PABPC1L, ZER1, MBD1, CCDC159, TESK1, FTH1P3, CBLN3, PPIL2, SLC12A4, PHLDB1, TAPBP, NDST2, TMEM198B, CAMTA2, RP11-1212A22.1, ATN1, DMWD, TTLL3, PAQR7, NISCH, CSAD, DCAF5, RP11-384K6.6,
SSH3, PLPP5, ARHGEF5, RANBP10, FLYWCH1, CC2D1A, PBX2, WASH2P, ZBTB7A, EEF1A1P12, WASH7P, LCAT, HSPB1, ZNF274, WASH6P, SHROOM1, ZNF117, KB-226F1.4, GGT7, ACAD10, ZMIZ2, SNORC, AC009336.19, RTL5, HDAC7,
RP11-544O24.2, CBARP, EEF1A1P13, CROCC, DMPK, TBC1D17, TMEM150A, NUS1P1, EFEMP2, STK36, FTH1P4, MFGE8, ITGB1P1, ADCY4, ENTREP3, NLRP1, RP11-261C10.7, ZNF337, PRPF40B, MT-ND5, INTS3, FCHSD1, NXF1, INPPL1, SETD1B,
NBPF11, EZH1, ATXN2L, ABCC3, TMEM94, PRKRIP1, DLG4, GPR137, MOGS, RP11-166B2.1, RNF44, MYPOP, FTH1P16, ARMH1, ENGASE, LIME1, CLSTN3, ZFTRAF1, CTD-2014B16.2, FAM86HP, ADGRE5, PRELID3A, VPS39, HOXA7, NLGN2,
TNRC18, HFE, RABL2B, GOPC, SIL1, MT-ND4L, ZNF513, CLDN15, DXO, RECQL5, MT-ND6, GGA3, PROSER3, SLC39A13, ATP13A1, MST1, PRCP, NPIPA1, TTC31, HOXC8, CYP4F35P, CCDC9B, ATXN2, FAM234A, PACS1,
PLA2G6, ZGLP1, SHC1, CEL, RUSF1, KHDC4, GPR173, LPIN3, R3HDM2, DNASE1, LHPP, S100A1, RBCK1, RP11-5A19.5, MICALL2, SRSF5, MLXIP, LTBR, TRPM4, PIK3R2, HOXD4, FAM222B, CATSPERH, MZF1, CRELD1,
LAT, ULK1, MAN2B1, FGF7P1, FAM231D, CH17-5A7.1, MMP24OS, SNX19P3, RP11-231C18.3, CRMP1, YJEFN3, LZTR1, ANKRD24, NPIPB5, PABPC1, IKBKB, FHIP1B, RP11-958N24.1, SERPINE2, AHSA2P, SEC31B, LDHAP7, MGRN1, GTF2IP12, TUBGCP6
